# kyphomelic dysplasia, Itai-Ikegawa type

Organism: Mus musculus
Source: Alliance of Genome Resources disease annotations
Evidence codes: IEA electronic annotation

A bone development disease characterized by small thorax, bent long bones, short stature, and common facial dysmorphisms that has material basis in heterozygous mutation in the KIF5B gene on chromosome 10p11.

Associated genes (1):
- Kif5b (kinesin family member 5B): implicated via orthology, IEA based on KIF5B (Hsa)

Identifier: DOID:0070799
Synonyms: KDII
Parent terms: is a autosomal dominant disease; is a bone development disease; is a Craniofacial Abnormalities
